Organism: Xenopus laevis
Source: Alliance of Genome Resources disease annotations
Evidence codes: IEA electronic annotation

Associated genes (1):
- mbl2.L (mannose binding lectin 2 L homeolog): implicated via orthology, IEA based on MBL2 (Hsa)

Disease: cryptosporidiosis
A coccidiosis that involves a parasitic protozoan infection of the intestine of humans and a wide range of animals caused by Cryptosporidium species, through contaminated water and food, The symptoms include watery diarrhea, dehydration, weight loss, abdominal pain, fever, nausea and vomiting. Cryptosporidium infections have also been found in other digestive tract organs, the lungs, and conjunctiva. Immunocompromised persons are at greater risk of developing the infection.
Identifier: DOID:1733
Synonyms: cryptosporidial gastroenteritis; cryptosporidioses; infection by Cryptosporidium; intestinal cryptosporidiosis
Parent terms: is a coccidiosis; is a Parasitic Intestinal Diseases; is a Protozoan Infections, Animal
